Organism: Homo sapiens
Source: DSigDB
Evidence: text mining of abstracts

Genes named with it (1):
- ACE (angiotensin I converting enzyme): PMID 22960502, 21574438, 21441163, 21074346, 20628590, 24439984

Compound: trandolapril
